Organism: Homo sapiens
Source: Harmonizome dataset TargetScan Predicted Conserved microRNA Targets
Set type: microRNA
Association: target gene-microRNA associations predicted using conserved miRNA seed sequences
Measurement: association by computational motif search

Genes (15):
CCM2L, WNT1, CCDC92, GIT1, NXPH3, SYNGAP1, TNKS, NNAT, SHANK3, MEF2A, SAMD4B, SHISA7, POM121, POM121C, ST7L

Set: hsa-miR-4632
Link: http://www.targetscan.org/cgi-bin/targetscan/vert_70/targetscan.cgi?mirg=hsa-miR-4632
